# CTD-2267D19.2

Organism: Homo sapiens
Source: miEAA, NPInter mature

microRNAs (12):
hsa-miR-141-3p, hsa-miR-138-2-3p, hsa-miR-551b-5p, hsa-miR-328-3p, hsa-miR-133b, hsa-miR-425-5p, hsa-miR-1298-5p, hsa-miR-200a-5p, hsa-miR-3681-3p, hsa-miR-615-3p, hsa-miR-22-3p, hsa-miR-551a
